Disease: Myotonia Fluctuans (disorder)
Species: Homo sapiens
Database: DisGeNET, all sources
UMLS: C0752355
Class: Disease or Syndrome

Score 0.3 or more (1):
SCN4A

Score below 0.1, mostly text-mined (20):
AKT1, FGF3, IL1B, IL4, IL6, IL10, IRF4, JAK2, MMP1, CXCL12, TNF, VEGFA, WNT1, CXCR4, USP14, TCIRG1, INTS1, TRBV5-7, INTS2, QTRT1
